Kinase: STK17B (serine/threonine kinase 17b)
Species: Homo sapiens
Database: KEA3, STRING library
Content: functional partners from STRING

Associated proteins (866):
A1BG-AS1, AATF, ABCC12, ABHD2, ACCS, ACCSL, ACTN1, ACTN2, ACTN3, ACTN4, ADGRG1, AEN, AFMID, AHNAK, AIF1, AIF1L, AKAP11, AKIRIN1, AKT1, AKT2, AKT3, ANAPC5, ANKRD28, ANKRD37, ANKRD44,
ANKRD50, ANKRD52, ANXA1, API5, ARF1, ARF3, ARF4, ARF5, ARF6, ARHGAP15, ARHGEF19, ARHGEF35, ARHGEF5, ARL1, ARL10, ARL11, ARL13B, ARL14, ARL15, ARL16, ARL17A, ARL17B, ARL3, ARL4A, ARL4C,
ARL4D, ARL5A, ARL5B, ARL5C, ARL6, ARL8A, ARL8B, ARL9, ARMC12, ARRDC1, ARRDC2, ARRDC3, ARRDC4, ARRDC5, ARSG, ASPH, ASRGL1, ATF4, ATP10A, ATP1A1, ATP1A4, ATP2A1, ATP2A2, ATP2A3, ATP2C1,
ATP2C2, ATP8B4, ATR, ATRNL1, AURKA, AURKB, AURKC, BABAM2, BAG4, BAG5, BCL2L1, BCL2L11, BCL2L13, BECN1, BEND4, BIN1, BIRC3, BLK, BMPR1B, BOLL, BPNT2, BTBD1, BTBD17, BTBD2, BTBD3,
BTBD6, BTG3, BZW1, BZW2, C18orf21, CABLES1, CABP1, CABP2, CABP4, CABP5, CABP7, CALB1, CALB2, CALM1, CALM2, CALM3, CALML3, CALML4, CALML5, CALML6, CALN1, CAMK2N1, CAMKK1, CAMKK2, CARD11,
CARD14, CARD6, CASP8, CAT, CAVIN2, CCDC141, CCDC177, CCN5, CCNT2, CD22, CD247, CD28, CD3D, CD3E, CD3G, CD5, CD69, CD84, CDC23, CDC25A, CDC25B, CDC25C, CDC42, CDC50A, CDC50B,
CDC7, CDCP1, CDK1, CDK10, CDK14, CDK15, CDK16, CDK17, CDK18, CDK2, CDK3, CDK4, CDK5, CDK6, CDK7, CDK9, CDKL1, CDKL2, CDKL4, CDKN2C, CDKN2D, CDYL2, CETN1, CETN2, CETN3,
CFL1, CFL2, CFP, CHEK1, CHEK2, CHKA, CHP1, CHP2, CHST2, CHSY3, CIB1, CIB2, CIB3, CIB4, CKS1B, CLDN15, CLDN2, CLHC1, CLINT1, CLK3, CLTC, CLTCL1, CLXN, CMBL, COL21A1,
CPLANE2, CPVL, CRADD, CSGALNACT1, CSK, CSNK1A1L, CSNK1D, CSNK2A1, CSNK2A2, CSNK2A3, CTBP1, CTDNEP1, CTDP1, CTDSP1, CTDSP2, CTDSPL, CTDSPL2, CTLA4, CTNNBL1, CTSS, CTSW, CTTNBP2, CYFIP2, CYRIA, CYTIP,
DAP, DDX41, DENND1B, DENND4C, DHCR24, DIDO1, DIO1, DIRAS1, DIRAS2, DIRAS3, DMC1, DNAH3, DNAH7, DNAJA1, DNAJB1, DNAJC1, DNAJC19, DNAJC27, DNAJC5, DOCK11, DOCK8, DRC8, DSTN, ECI2, ECT2L,
EEF1G, EFCAB11, EFCAB13, EFCAB3, EFCAB6, EFCAB7, EFCAB8, EFCAB9, EFNB2, EGFLAM, EHBP1, EHBP1L1, ELMOD3, ELOVL7, ELP2, ENDOD1, EPS15, EPS15L1, ERAS, EVI2B, FAF2, FAM13A, FAM153A, FAM153B, FAR2,
FASTKD3, FBXO16, FBXO24, FBXW10, FBXW10B, FBXW2, FBXW7, FBXW8, FBXW9, FCER1G, FCER2, FERMT2, FRK, FSIP2, FTCDNL1, FYN, FYRD1, FZD9, G2E3, GAB3, GADD45G, GAK, GALNT1, GALNT13, GALNT14,
GAPDH, GAPDHS, GART, GAS2L3, GATAD1, GEM, GFRAL, GIMAP5, GLUL, GMEB1, GML, GNG3, GPCPD1, GPN2, GPR12, GPR183, GPR45, GPR63, GPR65, GRIN1, GSK3B, GSPT2, GTF3C3, GUCA1A, GUCA1B,
GUCA1C, GUCY1B1, H2AC12, H2AC14, HCK, HECA, HECW1, HECW2, HERC3, HIBCH, HMCN2, HMGCR, HMOX2, HORMAD1, HORMAD2, HOXA6, HOXC6, HPCA, HPCAL1, HPCAL4, HRAS, HS3ST4, HSD17B1, HSF1, HSF2,
HSF4, HSFX1, HSFX2, HSPA6, HYCC2, IER5, IKZF1, IKZF3, IL2, INTS6, IPO5, IRAK4, ISCA1, ITGAV, ITGB2, ITGB8, ITPR1, ITPR3, IVNS1ABP, JAG1, KCNIP1, KCNIP2, KCNIP3, KCNIP4, KCTD17,
KHSRP, KIF18B, KIF2A, KLF6, KLHL20, KLK1, KMT5A, KNSTRN, KRAS, KRT72, LAMA1, LAMP1, LCK, LCP1, LDLRAD4, LECT2, LIN54, LITAF, LONP1, LONRF1, LPAR3, LPAR4, LPAR6, LPXN, LRCH1,
LRGUK, LYN, MAGEH1, MAGI3, MAP1B, MAP2K1, MAP2K2, MAP2K3, MAP2K4, MAP2K5, MAP2K6, MAP3K8, MAP7D1, MAPK1, MAPK10, MAPK11, MAPK12, MAPK13, MAPK14, MAPK15, MAPK3, MAPK4, MAPK6, MAPK7, MAPK8,
MAPK9, MAPKAPK2, MAPKAPK3, MCHR2, MCL1, MEF2A, MEF2B, MEF2C, MEF2D, MFHAS1, MFSD6, MICAL1, MIR1915HG, MKNK2, MMP7, MNMIP1, MOB4, MOCOS, MOG, MOGAT2, MOS, MPC2, MPZL1, MRAS, MREG,
MS4A1, MTMR9, MTOR, MUS81, MXD3, MXD4, MYH1, MYH10, MYH11, MYH3, MYH4, MYH6, MYH7, MYH7B, MYH8, MYH9, MYL1, MYL10, MYL11, MYL12A, MYL12B, MYL2, MYL3, MYL4, MYL5,
MYL6, MYL6B, MYL7, MYL9, MYLK4, MYO1G, MYOT, NABP1, NABP2, NCALD, NCAPD3, NCOA3, NCS1, NDFIP2, NDUFA9, NDUFB11, NDUFS3, NEBL, NEK2, NEK3, NEK6, NEK7, NIF3L1, NIM1K, NLRP8,
NME3, NME5, NOL3, NOL4L, NOSIP, NRAS, NUAK1, NUAK2, NUP35, OCM, OCM2, OPN3, OPRM1, OSBP, OSBP2, OSBPL3, OSBPL6, OSBPL7, OXSR1, PACS1, PACSIN2, PAK1, PAK2, PAK3, PAK4,
PAWR, PBX3, PDCD6, PDE4B, PDE4D, PDGFD, PDIK1L, PDP1, PDP2, PDPK1, PELI1, PERP, PFKFB2, PGAP1, PHACTR3, PHKG1, PHKG2, PIK3CG, PIM1, PIM2, PIM3, PKMYT1, PLCL1, PLEK, PLIN2,
PMEPA1, PNMA8B, PNPLA8, PPEF1, PPEF2, PPIL3, PPM1E, PPM1F, PPP1CA, PPP1CB, PPP1CC, PPP1R12A, PPP1R14A, PPP1R1A, PPP2CA, PPP2CB, PPP3CA, PPP3CB, PPP3CC, PPP3R1, PPP3R2, PPP4C, PPP5C, PPP5D1P, PPP6C,
PRDX1, PRDX2, PRDX3, PRDX4, PRIM1, PRKAA1, PRKAA2, PRKACA, PRKACB, PRKACG, PRKD1, PRKX, PSMC3IP, PSMD3, PTK6, PTK7, PTPN12, PTPN22, PTPN6, PTPN9, PTPRC, PVALB, RAB11A, RAB11B, RAB11FIP2,
RAB12, RAB14, RAB20, RAB25, RAB2A, RAB2B, RAB39A, RAB39B, RAB42, RAB4A, RAB4B, RABL2A, RABL2B, RAC1, RAC2, RAC3, RAD1, RAD17, RAD50, RAD51C, RAD54B, RAD54L, RALA, RALB, RAP1A,
RAP1B, RAP2A, RAP2B, RAP2C, RASA3, RASD1, RASD2, RASL10A, RASL10B, RASL11A, RASL11B, RASL12, RASSF2, RASSF4, RBFOX2, RCAN1, RCVRN, REM1, REM2, RERG, RERGL, RFTN1, RFTN2, RHBDL3, RHEB,
RHEBL1, RHOA, RHOB, RHOBTB1, RHOBTB2, RHOBTB3, RHOC, RHOD, RHOF, RHOG, RHOH, RHOJ, RHOQ, RHOT1, RHOT2, RHOU, RHOV, RICTOR, RIPK3, RIT1, RIT2, RNASEH2B, RND1, RND2, RND3,
RNF17, RNF19A, RNF41, RPRD1A, RPRD1B, RPS6KB1, RPS6KB2, RPUSD1, RRAD, RRAGC, RRAS, RRAS2, RUMY4, RYR2, S100A10, S100A5, SACK1D, SAMSN1, SASH3, SBK1, SBK2, SCGN, SCRG1, SELL, SESN3,
SFN, SGCB, SGK1, SGK2, SGK3, SHOC2, SKA1, SLAMF8, SLC16A6, SLC23A1, SLC23A2, SLC2A10, SLC2A12, SLC2A13, SLC2A6, SLC2A8, SLC39A10, SLC39A5, SLC39A6, SLC41A1, SLITRK6, SMAP2, SMARCA2, SMARCA4, SMCHD1,
SMOC1, SND1, SNTG2, SOCS2, SP100, SP140, SP140L, SPATA21, SPATS2L, SPDYA, SPEG, SPINK13, SPO11, SPOP, SPOPL, SPSB1, SPSB4, SRC, SRD5A1, SRD5A2, SRF, SRPK1, STAMBP, STAMBPL1, STAT3,
STIM1, STK10, STK11, STK16, STK24, STK25, STK26, STK3, STK32A, STK32B, STK32C, STK38, STK38L, STK39, STK4, STK40, STX10, STX11, STX6, STX8, SV2C, SWT1, SYN1, SYN2, SYN3,
SYNRG, TAGAP, TCL1A, TDRD1, TDRD15, TDRD5, TDRD6, TDRD7, TEN1-CDK3, TENT5A, TESC, TESPA1, TET2, TGFBR3, THRSP, TIMM50, TIPE1, TMCC3, TMEFF2, TMEM101, TMEM204, TMEM223, TMEM45A, TMTC2, TNFAIP3,
TNFAIP8, TNNC1, TNNC2, TOX4, TP53, TP53RK, TPM1, TPM2, TPM3, TPM4, TRA2A, TRAF7, TRDN, TRIB1, TRIM16L, TRIM23, TRIM35, TRIM36, TRIM38, TRIM63, TRIP13, TROAP, TSSK1B, TSSK2, TSSK3,
TSSK4, TSSK6, TTBK2, TTK, TTN, TUBA3C, TUBA3D, TUSC2, TXK, TXNIP, TYW5, UBAC2, UBASH3B, UBLCP1, ULK3, USP32, VASN, VNN1, VPS41, VRK1, VSNL1, WDR86, XIRP1, XPO1, YWHAB,
YWHAE, YWHAG, YWHAH, YWHAQ, YWHAZ, ZBTB1, ZBTB24, ZBTB32, ZMIZ1, ZNF165, ZNF174, ZNF195, ZNF260, ZNF267, ZNF706, ZSCAN32
